# negative regulation of mononuclear cell migration

Organism: Rattus norvegicus
Source: Gene Ontology annotations
Aspect: biological process
Evidence codes: IDA direct assay; ISO sequence orthology

Any process that decreases the rate, frequency or extent of mononuclear cell migration. Mononuclear cell migration is the movement of a mononuclear cell within or between different tissues and organs of the body.

Genes annotated directly (2):
- Ifnb1 (interferon beta 1): involved in, IDA PMID:12044977
- Slit2 (slit guidance ligand 2): involved in, ISO

Further genes annotated to more specific terms (32):
Adtrp, Akt1, Apod, C5, Ccl2, Ccn3, Cd200, Cd200r1, Cd69, Cyp19a1, Ddt, Dusp1, Emilin1, Gcsam, Grem1, Il27ra, Klre1, Klrk1, Lrch1, Mia3, Mif, Mir128-1, Mir128-2, Mir146a, Nbl1,
Padi2, Plcb1, Ptger2, Ripor2, Slamf8, Stap1, Wasl

Identifier: GO:0071676
Synonyms: down regulation of mononuclear cell migration; down-regulation of mononuclear cell migration; downregulation of mononuclear cell migration
Parent terms: is a negative regulation of leukocyte migration; is a regulation of mononuclear cell migration
Regulates: negatively regulates mononuclear cell migration
Child terms with annotated genes: negative regulation of monocyte chemotaxis (6); negative regulation of macrophage migration (12); negative regulation of lymphocyte migration (16); negative regulation of monocyte extravasation (2); negative regulation of dendritic cell chemotaxis (1)
